# GOBP_ORGANELLE_DISASSEMBLY

Organism: Mus musculus
Source: MSigDB 2026.2.Mm, GO biological process

organelle disassembly

Members (86):
- Hdac6 (histone deacetylase 6)
- Ccdc66 (coiled-coil domain containing 66)
- Vrk1 (vaccinia related kinase 1)
- Plaat1 (phospholipase A and acyltransferase 1)
- Cstpp1 (centriolar satellite-associated tubulin polyglutamylase complex regulator 1)
- Lrrc49 (leucine rich repeat containing 49)
- Klc1 (kinesin light chain 1)
- Golga2 (golgin A2)
- Ttll1 (tubulin tyrosine ligase-like 1)
- Ascc3 (activating signal cointegrator 1 complex subunit 3)
- Kat5 (K(lysine) acetyltransferase 5)
- Stx5a (syntaxin 5A)
- Otud3 (OTU domain containing 3)
- Pnpla2 (patatin-like phospholipase domain containing 2)
- Rchy1 (ring finger and CHY zinc finger domain containing 1)
- Mtrfr (mitochondrial translation release factor in rescue)
- Gfm2 (G elongation factor, mitochondrial 2)
- Elac1 (elaC ribonuclease Z 1)
- Etf1 (eukaryotic translation termination factor 1)
- Kif19a (kinesin family member 19A)
- Tpgs1 (tubulin polyglutamylase complex subunit 1)
- Gtpbp6 (GTP binding protein 6 (putative))
- Cdk5rap3 (CDK5 regulatory subunit associated protein 3)
- Spast (spastin)
- Tcf25 (transcription factor 25 (basic helix-loop-helix))
- Klhdc10 (kelch domain containing 10)
- Trim21 (tripartite motif-containing 21)
- Ufl1 (UFM1 specific ligase 1)
- Ufsp2 (UFM1-specific peptidase 2)
- Tpgs2 (tubulin polyglutamylase complex subunit 2)
- Saysd1 (SAYSVFN motif domain containing 1)
- Rnf25 (ring finger protein 25)
- Mrpl58 (mitochondrial ribosomal protein L58)
- Rnf10 (ring finger protein 10)
- Plin3 (perilipin 3)
- Kif9 (kinesin family member 9)
- Ddrgk1 (DDRGK domain containing 1)
- Plk3 (polo like kinase 3)
- Rrp7a (ribosomal RNA processing 7 homolog A)
- Trnt1 (tRNA nucleotidyl transferase, CCA-adding, 1)
- Skic3 (SKI3 subunit of superkiller complex)
- Map4 (microtubule-associated protein 4)
- Cdk1 (cyclin dependent kinase 1)
- Gbf1 (golgi-specific brefeldin A-resistance factor 1)
- Gigyf2 (GRB10 interacting GYF protein 2)
- Pelo (pelota mRNA surveillance and ribosome rescue factor)
- Nemf (nuclear export mediator factor)
- Prkaa2 (protein kinase, AMP-activated, alpha 2 catalytic subunit)
- Prkaa1 (protein kinase, AMP-activated, alpha 1 catalytic subunit)
- Ptrh1 (peptidyl-tRNA hydrolase 1 homolog)
- Trip4 (thyroid hormone receptor interactor 4)
- Aurka (aurora kinase A)
- Ankzf1 (ankyrin repeat and zinc finger domain containing 1)
- Usp21 (ubiquitin specific peptidase 21)
- Afg2b (AFG2 AAA ATPase homolog B)
- Mtif2 (mitochondrial translational initiation factor 2)
- Rack1 (receptor for activated C kinase 1)
- Zfand1 (zinc finger, AN1-type domain 1)
- Plaat3 (phospholipase A and acyltransferase 3)
- Usp10 (ubiquitin specific peptidase 10)
- Zfp598 (zinc finger protein 598)
- Chka (choline kinase alpha)
- Skic8 (SKI8 subunit of superkiller complex)
- Nedd9 (neural precursor cell expressed, developmentally down-regulated gene 9)
- Mcts1 (malignant T cell amplified sequence 1)
- Abce1 (ATP-binding cassette, sub-family E member 1)
- Skic2 (SKI2 subunit of superkiller complex)
- Plin2 (perilipin 2)
- Gspt1 (G1 to S phase transition 1)
- Ltn1 (listerin E3 ubiquitin protein ligase 1)
- Mtif3 (mitochondrial translational initiation factor 3)
- Rnf14 (ring finger protein 14)
- Hbs1l (Hbs1-like (S. cerevisiae))
- Faf2 (Fas associated factor family member 2)
- Vcp (valosin containing protein)
- Mtres1 (mitochondrial transcription rescue factor 1)
- Eif2d (eukaryotic translation initiation factor 2D)
- Mark4 (MAP/microtubule affinity regulating kinase 4)
- Eif4e2 (eukaryotic translation initiation factor 4E member 2)
- Kif5b (kinesin family member 5B)
- Ascc2 (activating signal cointegrator 1 complex subunit 2)
- Dyrk3 (dual-specificity tyrosine phosphorylation regulated kinase 3)
- Gtpbp2 (GTP binding protein 2)
- Mrrf (mitochondrial ribosome recycling factor)
- Gcn1 (GCN1 activator of EIF2AK4)
- Denr (density-regulated protein)

Exact source: GO:1903008
